Fam188b
Mus musculus, miEAA, miRTarBase mature

microRNAs (2):
- mmu-miR-758-3p
- mmu-miR-425-5p
